Gene list: Lipoprotein Transport (GO:0042953)
Species: Homo sapiens
Database: Enrichr library GO Biological Process 2026
Set type: genes annotated to a Gene Ontology biological process
Resource: http://www.geneontology.org/

Genes (14):
APOB, CD36, LRP1, MIA2, MIA3, PREB, PRKCB, SAR1A, SAR1B, SURF4, UNC119, UNC119B, VMP1, ZDHHC17
